# negative regulation of glucose mediated signaling pathway

Organism: Candida parapsilosis CDC317
Source: Gene Ontology annotations
Aspect: biological process
Evidence codes: IEA electronic annotation

Any process that stops, prevents or reduces the frequency, rate or extent of glucose mediated signaling pathway.

Genes annotated directly (3):
- MKC1 (mitogen-activated serine/threonine-protein kinase): acts upstream of or within, IEA
- PKC1 (protein kinase C): acts upstream of or within, IEA
- RHO2 (Rho family GTPase): acts upstream of or within, IEA

Further genes annotated to more specific terms (2):
PDE1, SCH9

Identifier: GO:1902660
Synonyms: down regulation of glucose mediated signaling pathway; down regulation of glucose mediated signalling; down-regulation of glucose mediated signaling pathway; down-regulation of glucose mediated signalling; downregulation of glucose mediated signaling pathway; downregulation of glucose mediated signalling
Parent terms: is a negative regulation of signal transduction; is a regulation of glucose mediated signaling pathway
Regulates: negatively regulates glucose mediated signaling pathway
Child terms with annotated genes: negative regulation of adenylate cyclase-activating glucose-activated G protein-coupled receptor signaling pathway (2)
